monoatomic cation transmembrane transport
Drosophila melanogaster, Gene Ontology annotations

The process in which a monoatomic cation is transported across a membrane. Monatomic cations (also called simple cations) are positively charged ions consisting of exactly one atom.

Identifier: GO:0098655
Parent terms: is a monoatomic cation transport; is a monoatomic ion transmembrane transport
Child terms with annotated genes: iron ion transmembrane transport (13); copper ion transmembrane transport (5); sodium ion transmembrane transport (97); calcium ion transmembrane transport (65); manganese ion transmembrane transport (3); zinc ion transmembrane transport (17); potassium ion transmembrane transport (55); proton transmembrane transport (101); magnesium ion transmembrane transport (5)
Aspect: biological process
Evidence codes: IBA biological aspect of ancestor; IDA direct assay; IEA electronic annotation; ISS sequence or structural similarity

Genes annotated directly (16):
- CG42260 (uncharacterized protein): involved in, IBA; IEA
- nAChRalpha2 (nicotinic Acetylcholine Receptor alpha2): involved in, IDA PMID:10820216
- Or35a (Odorant receptor 35a): involved in, IDA PMID:30740970
- CngB (Cyclic nucleotide-gated ion channel subunit B): involved in, IDA PMID:9512030; IBA; IEA
- TrpA1 (Transient receptor potential cation channel A1): involved in, IDA PMID:31735672
- Piezo (piezo): involved in, IDA PMID:22343900
- CG6878 (uncharacterized protein): involved in, ISS
- subdued (subdued): involved in, IDA PMID:30700552
- CngA (Cyclic nucleotide-gated ion channel subunit A): involved in, IDA PMID:7957070; IDA PMID:9512030; IDA PMID:9878057; IBA; 1 more
- Or10a (Odorant receptor 10a): involved in, IDA PMID:30740970
- Or71a (Odorant receptor 71a): involved in, IDA PMID:30740970
- Or22a (Odorant receptor 22a): involved in, IDA PMID:30740970
- Trpm (Transient receptor potential cation channel, subfamily M): involved in, IDA PMID:24375408; IBA; IEA
- nAChRalpha1 (nicotinic Acetylcholine Receptor alpha1): involved in, IDA PMID:10820216; IEA
- Tmem63 (Transmembrane protein 63): involved in, IDA PMID:30382938
- Gr43a (Gustatory receptor 43a): involved in, IDA PMID:21709218

Genes annotated directly: involved in, IEA (34):
anne, bib, Ca-alpha1T, CG16700, CG33181, CG42638, CG42685, CG4991, Cngl, Elk, Grd, Irk1, Irk2, Irk3, KCNQ, nAChRalpha3, nAChRalpha4, NaCP60E, nan, Ncc69, para, Pkd2, Porin2, pyx, Pzl,
sei, Shawl, Trpml, wtrw, ZnT33D, ZnT35C, ZnT41F, ZnT49B, ZnT77C

Complexes and other annotated entities (1):
- Sodium leak channel complex: involved in, IEA

Further genes annotated to more specific terms (293):
ABCB7, aralar1, ATP6AP2, ATP7, Atpalpha, ATPsynB, ATPsynbeta, ATPsynbetaL, ATPsynC, ATPsynCF6, ATPsynCF6L, ATPsynD, ATPsynE, ATPsynepsilonL, ATPsynF, ATPsynG, ATPsynGL, ATPsynO, bdg, BI-1, blot, blw, brv1, brv2, brv3,
bumpel, Ca-alpha1D, Ca-beta, Ca-Ma2d, cac, Calx, Catsup, CG10413, CG10470, CG10804, CG10864, CG1090, CG11269, CG11703, CG12061, CG12376, CG12773, CG13077, CG13078, CG13223, CG13793, CG13794, CG13795, CG13796, CG14743,
CG14744, CG15279, CG15719, CG16868, CG1688, CG1698, CG17167, CG17300, CG1824, CG2076, CG30379, CG31904, CG33061, CG33296, CG33310, CG33673, CG34396, CG34430, CG42340, CG4239, CG42542, CG42594, CG43066, CG43155, CG43321,
CG4476, CG4704, CG5157, CG5250, CG5348, CG5989, CG7627, CG8060, CG8850, ClC-b, ClC-c, Ctr1A, Ctr1B, Ctr1C, Cyt-c1, Cyt-c1L, DAT, dmGlut, eag, EMRE, Fer1HCH, Fer2LCH, foi, fwe, galene,
Gat, GlyT, Hk, Hmt-1, iav, Ih, ine, Ir76b, Itpr, JYalpha, KaiR1D, kcc, knon, kumpel, l(2)k05819, Letm1, Lfg, List, mah, Mco4, MCU, mfrn, Mics1, MICU1, MICU3,
MME1, Mrp5, mt:ATPase6, mt:ATPase8, mt:CoI, mt:CoII, mt:CoIII, mt:Cyt-b, mt:ND1, mt:ND2, mt:ND3, mt:ND4, mt:ND4L, mt:ND5, mt:ND6, Mvl, na, NAAT1, Nach, NaPi-III, Nckx30C, ND-20, ND-20L, ND-23, ND-24,
ND-24L, ND-30, ND-49, ND-49L, ND-51, ND-51L1, ND-51L2, ND-75, Ndae1, Nha1, Nha2, Nhe1, Nhe2, Nhe3, NKCC, Nmda1, nompC, norpA, nrv1, nrv2, nrv3, Ntl, Or7a, Or94b, Or98a,
Orai, Ork1, Ostgamma, OtopLa, OtopLb, OtopLc, pain, Plc21C, PMCA, ppk, ppk10, ppk11, ppk12, ppk13, ppk14, ppk15, ppk16, ppk17, ppk18, ppk19, ppk20, ppk21, ppk22, ppk23, ppk24,
ppk25, ppk26, ppk27, ppk28, ppk29, ppk3, ppk30, ppk31, ppk5, ppk6, ppk7, ppk8, ppk9, Prestin, prt, Recs1, RFeSP, RNASEK, rpk, rumpel, RyR, sand, SERCA, SerT, Sh,
Shab, Shal, Shaw, SK, sl, slo, SLO2, Smvt, spict, SPoCk, Stacl, stj, stol, sun, Task6, Task7, tipE, trp, Trpgamma, trpl, uex, unc80, VAChT, VGAT, VGlut,
Vha100-1, Vha100-2, Vha100-3, Vha100-4, Vha100-5, Vha13, Vha14-1, Vha14-2, Vha16-1, Vha16-2, Vha16-3, Vha16-4, Vha16-5, Vha26, Vha36-1, Vha36-2, Vha36-3, Vha44, Vha55, Vha68-1, Vha68-2, Vha68-3, VhaAC39-1, VhaAC39-2, VhaAC45RP,
VhaM9.7-a, VhaM9.7-b, VhaM9.7-c, VhaM9.7-d, VhaPPA1-1, VhaPPA1-2, VhaSFD, Vmat, Zip42C.1, Zip42C.2, Zip48C, Zip71B, Zip88E, Zip89B, Zip99C, ZnT63C, ZnT86D, zyd
